# glycerophosphocholine phosphodiesterase activity

Organism: Saccharomyces cerevisiae S288C
Source: Gene Ontology annotations
Aspect: molecular function
Evidence codes: IBA biological aspect of ancestor; IEA electronic annotation; IMP mutant phenotype

Catalysis of the reaction: H2O + L-1-glycero-3-phosphocholine = glycerol-3-phosphate + choline.

Genes annotated directly (1):
- GDE1 (glycerophosphocholine phosphodiesterase): enables, IMP PMID:16141200; IEA; IBA

Identifier: GO:0047389
Parent terms: is a phosphoric diester hydrolase activity
